ribitol-5-phosphatase activity
Candida albicans SC5314, Gene Ontology annotations

Catalysis of the reaction: ribitol-5-phosphate + H20 = ribitol + phosphate.

Identifier: GO:0110130
Parent terms: is a phosphatase activity
Aspect: molecular function
Evidence codes: IBA biological aspect of ancestor

Genes annotated directly (1):
- CAALFM_C207140WA (putative phosphoric monoester hydrolase): enables, IBA
